# Intraepithelial lymphocyte cell, Intestine

Organism: Homo sapiens
Source: CellMarker 2.0
Tissue: Intestine
Condition: normal

Marker genes (3):
- ITGAE (integrin subunit alpha E): reported as CD103; experiment (PMID 32488028)
- KIR3DL1 (killer cell immunoglobulin like receptor, three Ig domains and long cytoplasmic tail 1): experiment (PMID 35192548)
- KIR3DL2 (killer cell immunoglobulin like receptor, three Ig domains and long cytoplasmic tail 2): experiment (PMID 35192548)

Papers: Human norovirus targets enteroendocrine epithelial cell in the small intestine. Nature communications 2020 (PMID 32488028) | Multiplexed single-cell analysis reveals prognostic and nonprognostic T cell types in human colorectal cancer. JCI insight 2022 (PMID 35192548)
